Organism: Bos taurus
Source: Gene Ontology annotations
Aspect: cellular component
Evidence codes: EXP inferred from experiment; IBA biological aspect of ancestor; IC inferred by curator; IDA direct assay; IEA electronic annotation; ISS sequence or structural similarity; TAS traceable author statement

Genes annotated directly (65):
- MT-ND1: located in, IDA PMID:25209663; IEA
- COX5A (cytochrome c oxidase subunit 5A): located in, EXP PMID:27605664; EXP PMID:31533957; IEA; ISS
- NDUFV2 (NADH:ubiquinone oxidoreductase core subunit V2): located in, EXP PMID:10852722; EXP PMID:18721790; IDA PMID:25209663; IEA
- SDHC (succinate dehydrogenase complex subunit C): located in, TAS; ISS; IEA
- ATP5F1A (ATP synthase F1 subunit alpha): located in, EXP PMID:14633978; EXP PMID:23407638; EXP PMID:2864455; EXP PMID:95168; 1 more
- COX7B (cytochrome c oxidase subunit 7B): located in, EXP PMID:27605664; EXP PMID:31533957; IEA
- AMT (aminomethyltransferase): located in, TAS PMID:2211640
- ATP5F1C (ATP synthase F1 subunit gamma): is active in, IBA | located in, EXP PMID:14633978; EXP PMID:1827992; EXP PMID:23407638; EXP PMID:2864455; 3 more
- MIMS1: is active in, IBA; IEA | located in, IEA
- COX2 (cytochrome c oxidase subunit II): is active in, IEA | located in, EXP PMID:27605664; EXP PMID:31533957; IEA
- NDUFS2 (NADH:ubiquinone oxidoreductase core subunit S2): is active in, IBA | located in, EXP PMID:10852722; EXP PMID:18721790; IDA PMID:25209663; IEA
- ATP5F1B (ATP synthase F1 subunit beta): located in, EXP PMID:14633978; EXP PMID:23407638; EXP PMID:2864455; EXP PMID:8065448; 2 more
- COX5B (cytochrome c oxidase subunit 5B): located in, EXP PMID:27605664; EXP PMID:31533957; IEA | is active in, IBA
- ND4L (NADH dehydrogenase subunit 4L): is active in, IEA | located in, EXP PMID:18721790; IDA PMID:25209663; IEA
- MT-ND5: located in, IDA PMID:25209663; IEA
- COX4I1 (cytochrome c oxidase subunit 4I1): is active in, IBA | located in, EXP PMID:27605664; EXP PMID:31533957; IEA
- NDUFS5 (NADH:ubiquinone oxidoreductase subunit S5): is active in, IBA; IEA | located in, IEA
- SLC6A6 (solute carrier family 6 member 6): is active in, IEA; ISS | located in, IEA
- BDH1 (3-hydroxybutyrate dehydrogenase 1): located in, EXP PMID:718894; IEA | is active in, IBA
- TIMM50: is active in, IEA | located in, IEA; ISS
- SMDT1 (single-pass membrane protein with aspartate rich tail 1): is active in, ISS | located in, ISS; IEA
- TMEM223 (transmembrane protein 223): is active in, ISS; IEA | located in, ISS; IEA
- ND4 (NADH dehydrogenase subunit 4): is active in, IEA | located in, IDA PMID:25209663; IEA
- COQ5 (coenzyme Q5, methyltransferase): colocalizes with, IEA | located in, IEA
- NDUFV1 (NADH:ubiquinone oxidoreductase core subunit V1): located in, EXP PMID:10852722; EXP PMID:18721790; IDA PMID:25209663; IEA
- PISD (phosphatidylserine decarboxylase): located in, EXP PMID:6859873; ISS; IEA
- NDUFS7 (NADH:ubiquinone oxidoreductase core subunit S7): located in, EXP PMID:10852722; EXP PMID:18721790; IDA PMID:25209663; IEA
- DHODH (dihydroorotate dehydrogenase (quinone)): located in, IEA; ISS | is active in, IBA
- OXA1L: located in, IEA; ISS | is active in, ISS; IBA
- ATPAF2 (ATP synthase mitochondrial F1 complex assembly factor 2): is active in, ISS; IEA | located in, ISS; IEA
- COX6B1 (cytochrome c oxidase subunit 6B1): is active in, IBA | located in, EXP PMID:27605664; EXP PMID:31533957; ISS; IEA
- ND2 (NADH dehydrogenase subunit 2): located in, IDA PMID:25209663; IEA | is active in, IEA
- PDE2A (phosphodiesterase 2A): located in, IEA; ISS | is active in, IBA
- SDHD (succinate dehydrogenase complex subunit D): located in, TAS; IEA; ISS
- SLC25A3 (solute carrier family 25 member 3): is active in, IBA | located in, IDA PMID:2036364; ISS; IEA
- COX6C (cytochrome c oxidase subunit 6C): is active in, IBA | located in, EXP PMID:27605664; EXP PMID:31533957; IEA
- UQCRC1 (ubiquinol-cytochrome c reductase core protein 1): is active in, IEA | located in, IEA; ISS
- COX8B (cytochrome c oxidase subunit 8B): is active in, IEA | located in, EXP PMID:27605664; EXP PMID:31533957; IEA
- NDUFA7 (NADH:ubiquinone oxidoreductase subunit A7): is active in, IBA | located in, IDA PMID:12644575; IEA
- SLC25A16 (solute carrier family 25 member 16): located in, IEA; ISS | is active in, ISS; IBA
- NDUFS8 (NADH:ubiquinone oxidoreductase core subunit S8): located in, EXP PMID:10852722; EXP PMID:18721790; IDA PMID:25209663; IEA
- SLC25A19 (solute carrier family 25 member 19): is active in, IBA; IEA
- NDUFAF3 (NADH:ubiquinone oxidoreductase complex assembly factor 3): located in, IEA | is active in, IBA
- COX7C (cytochrome c oxidase subunit 7C): located in, EXP PMID:27605664; EXP PMID:31533957; IEA
- COX6A2 (cytochrome c oxidase subunit 6A2): is active in, IEA | located in, EXP PMID:27605664; EXP PMID:31533957; IEA
- UQCR11 (ubiquinol-cytochrome c reductase, complex III subunit XI): is active in, IBA; IEA | located in, ISS; IEA
- MT-CO3: located in, EXP PMID:27605664; EXP PMID:31533957; IEA
- COX7A1 (cytochrome c oxidase subunit 7A1): located in, EXP PMID:27605664; EXP PMID:31533957; IEA
- TMEM65 (transmembrane protein 65): is active in, ISS | located in, ISS; IEA
- NDUFS3 (NADH:ubiquinone oxidoreductase core subunit S3): located in, EXP PMID:10852722; EXP PMID:18721790; IDA PMID:25209663; IEA
- ND6 (NADH dehydrogenase subunit 6): is active in, IEA | located in, IDA PMID:25209663; IEA
- NDUFS4 (NADH:ubiquinone oxidoreductase subunit S4): located in, EXP PMID:10852722; EXP PMID:18721790; IEA
- SLC25A11 (solute carrier family 25 member 11): is active in, IBA; IEA | located in, ISS; IEA
- CYTB (cytochrome b): located in, EXP PMID:1225597; IEA
- SIRT3 (sirtuin 3): part of, IEA
- ND3 (NADH dehydrogenase subunit 3): is active in, IEA | located in, IDA PMID:25209663; IEA
- COQ9 (coenzyme Q9): located in, IEA | is active in, IBA
- SDHA (succinate dehydrogenase complex flavoprotein subunit A): located in, TAS; IEA; ISS
- NDUFS1 (NADH:ubiquinone oxidoreductase core subunit S1): is active in, IBA; IEA | located in, EXP PMID:10852722; EXP PMID:18721790; IDA PMID:25209663; IEA
- MPC1 (mitochondrial pyruvate carrier 1): is active in, IBA | located in, EXP PMID:17060615; IEA; ISS
- UCP1 (uncoupling protein 1): is active in, IEA; IBA | located in, IEA; ISS
- SLC25A4 (solute carrier family 25 member 4): located in, IEA; ISS | is active in, IBA
- MT-CO1: located in, EXP PMID:27605664; EXP PMID:31533957; IEA
- TMEM126A (transmembrane protein 126A): is active in, IEA; ISS | located in, IEA; ISS
- NDUFB8 (NADH:ubiquinone oxidoreductase subunit B8): located in, IC PMID:18721790; IEA

Genes annotated directly: located in, TAS; IEA (31):
- MRPL1 (mitochondrial ribosomal protein L1)
- MRPL10 (mitochondrial ribosomal protein L10)
- MRPL11 (mitochondrial ribosomal protein L11)
- MRPL12 (mitochondrial ribosomal protein L12)
- MRPL14 (mitochondrial ribosomal protein L14)
- MRPL16 (mitochondrial ribosomal protein L16)
- MRPL18 (mitochondrial ribosomal protein L18)
- MRPL2 (mitochondrial ribosomal protein L2)
- MRPL27 (mitochondrial ribosomal protein L27)
- MRPL3 (mitochondrial ribosomal protein L3)
- MRPL30 (mitochondrial ribosomal protein L30)
- MRPL38 (mitochondrial ribosomal protein L38)
- MRPL4 (mitochondrial ribosomal protein L4)
- MRPL43 (mitochondrial ribosomal protein L43)
- MRPL46 (mitochondrial ribosomal protein L46)
- MRPL48 (mitochondrial ribosomal protein L48)
- MRPL53 (mitochondrial ribosomal protein L53)
- MRPL58 (mitochondrial ribosomal protein L58)
- MRPS11 (mitochondrial ribosomal protein S11)
- MRPS16 (mitochondrial ribosomal protein S16)
- MRPS17 (mitochondrial ribosomal protein S17)
- MRPS18A (mitochondrial ribosomal protein S18A)
- MRPS18C (mitochondrial ribosomal protein S18C)
- MRPS2 (mitochondrial ribosomal protein S2)
- MRPS25 (mitochondrial ribosomal protein S25)
- MRPS27 (mitochondrial ribosomal protein S27)
- MRPS5 (mitochondrial ribosomal protein S5)
- MRPS6 (mitochondrial ribosomal protein S6)
- MRPS7 (mitochondrial ribosomal protein S7)
- MRPS9 (mitochondrial ribosomal protein S9)
- PTCD3 (pentatricopeptide repeat domain 3)

Genes annotated directly: located in, IEA; ISS (21):
- COA8 (cytochrome c oxidase assembly factor 8)
- COX6A1 (cytochrome c oxidase subunit 6A1)
- COX7A2 (cytochrome c oxidase subunit 7A2)
- CYP2E1 (cytochrome P450 family 2 subfamily E member 1)
- CYP2U1 (cytochrome P450 family 2 subfamily U member 1)
- DUSP18 (dual specificity phosphatase 18)
- LETM1 (leucine zipper and EF-hand containing transmembrane protein 1)
- LETMD1 (LETM1 domain containing 1)
- MPV17L2
- MTG1 (mitochondrial ribosome associated GTPase 1)
- RPS3 (ribosomal protein S3)
- SCO2 (synthesis of cytochrome C oxidase 2)
- SHMT2 (serine hydroxymethyltransferase 2)
- SLC25A24 (solute carrier family 25 member 24)
- SLC25A25 (solute carrier family 25 member 25)
- SLC25A38 (solute carrier family 25 member 38)
- SLC25A48 (solute carrier family 25 member 48)
- TAMM41 (TAM41 mitochondrial translocator assembly and maintenance homolog)
- THEM4 (thioesterase superfamily member 4)
- TIMM10B
- TIMM22

Genes annotated directly: located in, IEA (154):
SLC25A28, ATP5PF, FLVCR1, COX1, LRRK2, CRAT, ERAL1, MISO1, A0A3Q1LGX7, SLC30A2, SLC25A23, NME6, G3MZ04, CPT2, OPA1, ABCB7, DMAC2L, DNAJC15, MCU, A0AAA9SEY3, AQP8, A0A3Q1MZQ1, MICOS10, MICOS13, PGS1,
FPGS, NDUFA12, LOC132343906, NDUFA3, COQ10A, SLC25A36, E1B7M3, TMEM242, ATP5PO, NDUFA2, SLC8B1, TAFAZZIN, COQ6, LOC132346172, TIMM13, TIMM44, TMEM177, CYP27C1, CKMT2, F1MFF5, ATP5MG, LOC783202, UQCC6, PINK1, SLC25A43,
NNT, A0ABI0NMN6, ATP5ME, MTLN, MTG2, IMMT, TOMM40, COQ10B, TIMM21, UQCC1, NDUFA6, TTC19, LOC101906743, AIFM1, SLC25A32, TIMM29, COQ3, NDUFA13, MCUB, A0A3Q1M728, SLC25A21, LOC132343315, CYP2C87, NDUFB1, NDUFV3,
ABCB8, A0AAF6DLP9, NDUFA1, CYP27B1, SLC25A53, LETM2, NDUFC1, SPHK2, ACAD9, A0A3Q1MQG7, CYP24A1, A0AAA9TSU6, NDUFB7, LOC101903567, ATP5F1D, A0A3Q1MCJ8, NEU4, GATM, COQ4, E1BF33, NDUFA11, F1MB80, NDUFB4, A0A3Q1LKB8, TIMM9,
A0ABI0NMX6, LOC101906178, CYP27A1, NDUFA8, COX20, AIFM3, ABCB10, LOC132345191, GUF1, ACADVL, MICU3, ATP5MF, KCNK9, A0A3Q1LTU9, LOC615258, A0A3Q1M7G3, RDH13, ND1, IMMP2L, DMAC1, HADHA, SLC25A34, MCUR1, A0A3Q1LFL6, PAM16,
SLC25A30, LOC132343845, CKMT1A, SURF1, NDUFB2, SRC, KCNK16, SLC25A47, E1BMY1, AFG3L1, A0A3Q1M6L2, LOC530689, COX7B2, IMMP1L, TIMM10, SLC25A14, NDUFB9, TIMM8B, DELE1, ATAD3A, LOC132343201, A0A3Q1M132, A0ABI0P6Y4, TIMM17B, ATP6,
TIMM8A, TIMM17A, LOC101904690, A0A3Q1M7H9

Genes annotated directly: is active in, IBA | located in, IEA (19):
A0A3Q1M1C3, A0A3Q1ME66, ATP5F1E, ATP5PB, ATP5PD, CHDH, COQ7, COX4I2, ETFDH, EXOG, F1MU47, LOC132344161, LOC132345003, LOC787628, LOC788745, NDUFS6, NOA1A, RCC1L, SLC25A27

Genes annotated directly: is active in, IBA | located in, IEA; ISS (7):
COQ2, CYP11B1, MPC1L, SLC25A31, SLC25A5, SLC25A6, TMEM11

Genes annotated directly: is active in, IBA (6):
A0A3Q1M3Y5, HSPD1, ADCK1, E1BAV7, ENDOG, SFXN3

Genes annotated directly: is active in, IEA (5):
- PRODH (proline dehydrogenase 1)
- SLC22A14 (solute carrier family 22 member 14)
- SLC25A44 (solute carrier family 25 member 44)
- STMP1 (short transmembrane mitochondrial protein 1)
- UQCC5 (ubiquinol-cytochrome c reductase complex assembly factor 5)

Genes annotated directly: is active in, IEA | located in, IEA (20):
- COX3 (cytochrome c oxidase subunit III)
- GPD2 (glycerol-3-phosphate dehydrogenase 2)
- MPC2 (mitochondrial pyruvate carrier 2)
- ND5 (NADH dehydrogenase subunit 5)
- NDUFA10 (NADH:ubiquinone oxidoreductase subunit A10)
- NDUFA5 (NADH:ubiquinone oxidoreductase subunit A5)
- NDUFA9 (NADH:ubiquinone oxidoreductase subunit A9)
- NDUFAB1 (NADH:ubiquinone oxidoreductase subunit AB1)
- NDUFB10 (NADH:ubiquinone oxidoreductase subunit B10)
- NDUFB3 (NADH:ubiquinone oxidoreductase subunit B3)
- NDUFB5 (NADH:ubiquinone oxidoreductase subunit B5)
- NDUFB6 (NADH:ubiquinone oxidoreductase subunit B6)
- NDUFC2 (NADH:ubiquinone oxidoreductase subunit C2)
- ROMO1 (reactive oxygen species modulator 1)
- SLC25A10 (solute carrier family 25 member 10)
- SLC25A12 (solute carrier family 25 member 12)
- SLC25A13 (solute carrier family 25 member 13)
- SLC25A42 (solute carrier family 25 member 42)
- SLC25A45 (solute carrier family 25 member 45)
- SPG7 (SPG7 matrix AAA peptidase subunit, paraplegin)

Genes annotated directly: located in, ISS; IEA (55):
- ACOT9 (acyl-CoA thioesterase 9)
- COXFA4 (cytochrome c oxidase associated subunit FA4)
- SLC25A1 (solute carrier family 25 member 1)
- CHCHD3 (coiled-coil-helix-coiled-coil-helix domain containing 3)
- COXFA4L2 (cytochrome c oxidase hypoxia associated subunit FA4L2)
- FECH (ferrochelatase)
- MGARP (mitochondria localized glutamic acid rich protein)
- TMEM160 (transmembrane protein 160)
- DNAJC19 (DnaJ heat shock protein family (Hsp40) member C19)
- FOXRED1 (FAD dependent oxidoreductase domain containing 1)
- ALAS2 (5'-aminolevulinate synthase 2)
- LDHB (lactate dehydrogenase B)
- SLC25A41 (solute carrier family 25 member 41)
- COX7A2L (cytochrome c oxidase subunit 7A2 like)
- SCO1 (synthesis of cytochrome C oxidase 1)
- MYOC (myocilin)
- CIBAR1 (CBY1 interacting BAR domain containing 1)
- AFG3L2 (AFG3 like matrix AAA peptidase subunit 2)
- ALAS1 (5'-aminolevulinate synthase 1)
- APOOL (apolipoprotein O like)
- MPV17
- CABS1 (calcium binding protein, spermatid associated 1)
- UQCRH (ubiquinol-cytochrome c reductase hinge protein)
- UQCC2 (ubiquinol-cytochrome c reductase complex assembly factor 2)
- SLC25A33 (solute carrier family 25 member 33)
- UQCRFS1 (ubiquinol-cytochrome c reductase, Rieske iron-sulfur polypeptide 1)
- HADHB (hydroxyacyl-CoA dehydrogenase trifunctional multienzyme complex subunit beta)
- STOML2 (stomatin like 2)
- PMPCA (peptidase, mitochondrial processing subunit alpha)
- SLC25A35 (solute carrier family 25 member 35)
- TMEM186 (transmembrane protein 186)
- PHB1 (prohibitin 1)
- TYMS (thymidylate synthetase)
- PHB2 (prohibitin 2)
- TMEM70 (transmembrane protein 70)
- SLC25A29 (solute carrier family 25 member 29)
- LOC523756 (solute carrier family 25, member 37)
- UQCRC2 (ubiquinol-cytochrome c reductase core protein 2)
- COX8A (cytochrome c oxidase subunit 8A)
- HCCS (holocytochrome c synthase)
- NDUFB11 (NADH:ubiquinone oxidoreductase subunit B11)
- CCDC51 (coiled-coil domain containing 51)
- COX6B2 (cytochrome c oxidase subunit 6B2)
- RSAD2 (radical S-adenosyl methionine domain containing 2)
- SLC25A40 (solute carrier family 25, member 40)
- FDXR (ferredoxin reductase)
- MICU1 (mitochondrial calcium uptake 1)
- SDHB (succinate dehydrogenase complex iron sulfur subunit B)
- IFI6 (interferon alpha inducible protein 6)
- CHCHD6 (coiled-coil-helix-coiled-coil-helix domain containing 6)
- AMBP (alpha-1-microglobulin/bikunin precursor)
- TIMM23
- NDUFAF6 (NADH:ubiquinone oxidoreductase complex assembly factor 6)
- APOO (apolipoprotein O)
- UQCRB (ubiquinol-cytochrome c reductase binding protein)

Genes annotated directly: is active in, IBA | located in, ISS; IEA (23):
BCS1L, COA3, COX11, COX15, COX16, CYP11A1, EFHD1, OCIAD2, OMA1, PARL, PET100, PPOX, SFXN1, SFXN2, SFXN4, SLC25A22, SLC25A26, SMIM20, TRAP1, UCP2, UCP3, UQCC3, UQCC4

Genes annotated directly: located in, TAS (44):
MRPS14, MRPS10, MRPS21, MRPL42, MRPL22, MRPL51, MRPL47, MRPL32, MRPS34, MRPL28, MRPS31, MRPL17, MRPL15, KGD4, MRPL33, MRPS33, MRPL52, MRPL44, MRPL57, MRPS24, DAP3, MRPL9, MRPL24, MRPS22, MRPL20,
MRPL45, MRPS12, MRPL34, MRPS26, MRPS15, MRPL21, MRPL13, MRPS35, MRPL19, MRPL37, MRPS18B, MRPL35, MRPL54, MRPL55, MRPS23, MRPS28, MRPL50, MRPL49, MRPS30

Genes annotated directly: is active in, IEA | located in, ISS; IEA (4):
CYC1, SLC25A39, UQCR10, UQCRQ

Genes annotated directly: located in, ISS (8):
IDH2 GOT2 AK2 PC GLUD1 TUFM OTC CLU

Further genes annotated to more specific terms (11):
- COQ8A (coenzyme Q8A)
- ANXA6 (annexin A6)
- LOC615521 (GrpE-like 2, mitochondrial-like)
- NDUFAF1 (NADH:ubiquinone oxidoreductase complex assembly factor 1)
- DNAJC11 (DnaJ heat shock protein family (Hsp40) member C11)
- ECSIT (ECSIT signaling integrator)
- NDUFAF5 (NADH:ubiquinone oxidoreductase complex assembly factor 5)
- PDSS1 (decaprenyl diphosphate synthase subunit 1)
- PDSS2 (decaprenyl diphosphate synthase subunit 2)
- GRPEL2 (GrpE like 2, mitochondrial)
- GRPEL1 (GrpE like 1, mitochondrial)

GO term: mitochondrial inner membrane
The inner, i.e. lumen-facing, lipid bilayer of the mitochondrial envelope. It is highly folded to form cristae.
Identifier: GO:0005743
Synonyms: inner mitochondrial membrane; inner mitochondrion membrane; mitochondrion inner membrane
Parent terms: is a organelle inner membrane; is a mitochondrial membrane
Child terms with annotated genes: mitochondrial crista (2); extrinsic component of mitochondrial inner membrane (7); inner mitochondrial membrane protein complex (42); matrix side of mitochondrial inner membrane (6)
